Organism: Rattus norvegicus
Source: Gene Ontology annotations
Aspect: cellular component
Evidence codes: IBA biological aspect of ancestor; IDA direct assay; IEA electronic annotation; ISO sequence orthology; ISS sequence or structural similarity

Genes annotated directly (7):
- AABR07063281.1: located in, IEA
- Atp2b4 (ATPase plasma membrane Ca2+ transporting 4): located in, IDA PMID:18057950
- Cabs1 (calcium binding protein, spermatid associated 1): is active in, IBA | located in, ISS; IEA; ISO
- Catsperd (catsper channel auxiliary subunit delta): is active in, IBA | located in, ISS; ISO
- Cfap119 (cilia and flagella associated protein 119): located in, IDA PMID:27032685
- Odf2 (outer dense fiber of sperm tails 2): located in, ISS; ISO
- Scnn1a (sodium channel epithelial 1 subunit alpha): located in, IDA PMID:29453757

Genes annotated directly: located in, ISO (33):
Ak7, Catsperb, Catspere, Catspert, Catsperz, Cetn1, Cetn2, Cfap45, Dnajb13, Drc4, Enkur, Eno4, Fsip2, Gapdhs, Hk1, Ift172, Ift27, Ift81, Kif2a, Odad1, Pfkm, Pmfbp1, Slc9b1, Slc9b2, Slco6c1,
Spa17, Tsga10, Ttc29, Tubb2a, Tubb2b, Tubb4a, Tubb4b, Tubb6

Genes annotated directly: is active in, IBA | located in, IEA; ISO (4):
- Catsper4 (cation channel, sperm associated 4)
- Spag6 (sperm associated antigen 6)
- Akap3 (A-kinase anchoring protein 3)
- Efcab9 (EF-hand calcium binding domain 9)

Genes annotated directly: located in, IEA; ISO (28):
- Cfap58 (cilia and flagella associated protein 58)
- Dnah8 (dynein, axonemal, heavy chain 8)
- Tubb1 (tubulin, beta 1 class VI)
- Ropn1 (rhophilin associated tail protein 1)
- Tekt2 (tektin 2)
- Spmip6 (sperm microtubule inner protein 6)
- Tubb5 (tubulin, beta 5 class I)
- Pacrg (parkin coregulated)
- Catsper2 (cation channel, sperm associated 2)
- Wdr19 (WD repeat domain 19)
- Cabyr (calcium binding tyrosine phosphorylation regulated)
- Adam32 (ADAM metallopeptidase domain 32)
- Dnah17 (dynein, axonemal, heavy chain 17)
- Dnah10 (dynein, axonemal, heavy chain 10)
- Tubb3 (tubulin, beta 3 class III)
- Dnali1 (dynein, axonemal, light intermediate chain 1)
- Ccdc34 (coiled-coil domain containing 34)
- Catsperg (catsper channel auxiliary subunit gamma)
- Catsper3 (cation channel, sperm associated 3)
- Catsperh (catsper channel auxiliary subunit eta)
- Tekt4 (tektin 4)
- Unc119b (unc-119 lipid binding chaperone B)
- Ccdc42 (coiled-coil domain containing 42)
- Catsper1 (cation channel, sperm associated 1)
- Slc22a14 (solute carrier family 22, member 14)
- Spag6l (sperm associated antigen 6-like)
- Ccr6 (C-C motif chemokine receptor 6)
- Tekt3 (tektin 3)

Genes annotated directly: is active in, IBA | located in, ISO (4):
- Akap4 (A-kinase anchoring protein 4)
- Drc8 (dynein regulatory complex subunit 8)
- Fscb (fibrous sheath CABYR binding protein)
- Nme8 (NME/NM23 family member 8)

GO term: sperm principal piece
The segment of the sperm flagellum where the mitochondrial sheath ends, and the outer dense fibers (ODFs) associated with outer axonemal doublets 3 and 8 are replaced by the 2 longitudinal columns of the fibrous sheath (FS) which run the length of the principal piece and are stabilized by circumferential ribs. The principal piece makes up ~2/3 of the length of the sperm flagellum and is defined by the presence of the FS and of only 7 (rather than 9) ODFs which taper and then terminate near the distal end of the principal piece.
Identifier: GO:0097228
Parent terms: is a cellular anatomical structure; part of sperm flagellum
